Relations of Homo sapiens FOSL2 in MSigDB transcription factor motif sets, through Pathway Commons

FOSL2 has its expression controlled by E2F1; FOXC1; FOXF2; FOXO1; FOXO4; GATA1; GATA3; GATA6; GTF3A; LMO2; MYOD1; PITX2; SOX5; SOX9; TFAP4.